Organism: Homo sapiens
Source: Enrichr library Rummagene kinases
Set type: gene sets mined from supplementary tables of open-access papers
Resource: https://rummagene.com/

Genes (99):
- CYP7B1 (cytochrome P450 family 7 subfamily B member 1)
- CD38 (CD38 molecule)
- MX1 (MX dynamin like GTPase 1)
- N4BP2 (NEDD4 binding protein 2)
- MBNL2 (muscleblind like splicing regulator 2)
- RAMP1 (receptor activity modifying protein 1)
- NCKAP5 (NCK associated protein 5)
- TSPAN1 (tetraspanin 1)
- HOPX (HOP homeobox)
- FRAS1 (Fraser extracellular matrix complex subunit 1)
- EGFL6 (EGF like domain multiple 6)
- SCRN2 (secernin 2)
- PABPN1 (poly(A) binding protein nuclear 1)
- MYH2 (myosin heavy chain 2)
- ZNF521 (zinc finger protein 521)
- ENPP4 (ectonucleotide pyrophosphatase/phosphodiesterase 4)
- ENPP5 (ectonucleotide pyrophosphatase/phosphodiesterase family member 5)
- EFS (embryonal Fyn-associated substrate)
- APOL2 (apolipoprotein L2)
- ANGPT4 (angiopoietin 4)
- TMEM168 (transmembrane protein 168)
- AKAP9 (A-kinase anchoring protein 9)
- IL17RC (interleukin 17 receptor C)
- GPRC5C (G protein-coupled receptor class C group 5 member C)
- FAM171A2 (family with sequence similarity 171 member A2)
- ACVR2A (activin A receptor type 2A)
- IL6 (interleukin 6)
- NHLH1 (nescient helix-loop-helix 1)
- ACAN (aggrecan)
- TTC14 (tetratricopeptide repeat domain 14)
- HNRNPA2B1 (heterogeneous nuclear ribonucleoprotein A2/B1)
- MAF (MAF bZIP transcription factor)
- APOB (apolipoprotein B)
- GLIS1 (GLIS family zinc finger 1)
- TNFRSF10C (TNF receptor superfamily member 10c)
- TCF21 (transcription factor 21)
- UTP20 (UTP20 small subunit processome component)
- GPC1 (glypican 1)
- TAFA2 (TAFA chemokine like family member 2)
- LARP6 (La ribonucleoprotein 6, translational regulator)
- CRISPLD2 (cysteine rich secretory protein LCCL domain containing 2)
- GPM6B (glycoprotein M6B)
- DAB1 (DAB adaptor protein 1)
- LIN7A (lin-7 cell polarity scaffold A)
- PFKL (phosphofructokinase, liver type)
- LRRC4C (leucine rich repeat containing 4C)
- TMEM165 (transmembrane protein 165)
- AGFG2 (ArfGAP with FG repeats 2)
- SLC35A3 (solute carrier family 35 member A3)
- SMPDL3A (sphingomyelin phosphodiesterase acid like 3A)
- IER3IP1 (immediate early response 3 interacting protein 1)
- C7 (complement C7)
- EPHB3 (EPH receptor B3)
- F3 (coagulation factor III, tissue factor)
- SIPA1L1 (signal induced proliferation associated 1 like 1)
- STON2 (stonin 2)
- RNPEP (arginyl aminopeptidase)
- DUSP1 (dual specificity phosphatase 1)
- APOL1 (apolipoprotein L1)
- IGSF10 (immunoglobulin superfamily member 10)
- GRB14 (growth factor receptor bound protein 14)
- RUNX1T1 (RUNX1 partner transcriptional co-repressor 1)
- BMI1 (BMI1 proto-oncogene, polycomb ring finger)
- MTUS1 (microtubule associated scaffold protein 1)
- IGF2BP3 (insulin like growth factor 2 mRNA binding protein 3)
- SFRP2 (secreted frizzled related protein 2)
- COMMD3-BMI1 (COMMD3-BMI1 readthrough)
- ENC1 (ectodermal-neural cortex 1)
- ELMO1 (engulfment and cell motility 1)
- FZD3 (frizzled class receptor 3)
- ASGR1 (asialoglycoprotein receptor 1)
- TSPO (translocator protein)
- EEF1A2 (eukaryotic translation elongation factor 1 alpha 2)
- MICALL1 (MICAL like 1)
- OLFML1 (olfactomedin like 1)
- SCN3A (sodium voltage-gated channel alpha subunit 3)
- SPOCD1 (SPOC domain containing 1)
- SLC7A2 (solute carrier family 7 member 2)
- PDE3A (phosphodiesterase 3A)
- AKR1B1 (aldo-keto reductase family 1 member B)
- ETS2 (ETS proto-oncogene 2, transcription factor)
- H1-3 (H1.3 linker histone, cluster member)
- MX2 (MX dynamin like GTPase 2)
- ZNF423 (zinc finger protein 423)
- GADD45A (growth arrest and DNA damage inducible alpha)
- TNFRSF10B (TNF receptor superfamily member 10b)
- ZNF704 (zinc finger protein 704)
- IGF1 (insulin like growth factor 1)
- MET (MET proto-oncogene, receptor tyrosine kinase)
- TBC1D1 (TBC1 domain family member 1)
- CYP19A1 (cytochrome P450 family 19 subfamily A member 1)
- TNFRSF10A (TNF receptor superfamily member 10a)
- KAZALD1 (Kazal type serine peptidase inhibitor domain 1)
- SCN9A (sodium voltage-gated channel alpha subunit 9)
- TRIOBP (TRIO and F-actin binding protein)
- TNFRSF10D (TNF receptor superfamily member 10d)
- RGS20 (regulator of G protein signaling 20)
- MALT1 (MALT1 paracaspase)
- AVPR1A (arginine vasopressin receptor 1A)

Gene list: PMC6308911-mmc1.xlsx-ChEA IR IGH NGH-Unnamed 15 INSR
Study: PMC6308911
